Organism: Macaca mulatta
Source: Gene Ontology annotations
Aspect: biological process
Evidence codes: IEA electronic annotation

Genes annotated directly (3):
- UPF1 (UPF1 RNA helicase and ATPase): involved in, IEA
- DNA2 (DNA replication helicase/nuclease 2): involved in, IEA
- SLC25A16 (solute carrier family 25 member 16): involved in, IEA

Further genes annotated to more specific terms (2):
PCNA, RTEL1

GO term: telomere maintenance via semi-conservative replication
The process in which telomeric DNA is synthesized semi-conservatively by the conventional replication machinery and telomeric accessory factors as part of cell cycle DNA replication.
Identifier: GO:0032201
Parent terms: is a telomere maintenance; is a cell cycle process; part of nuclear DNA replication
Child terms with annotated genes: mitotic telomere maintenance via semi-conservative replication (3)
